Relations of Homo sapiens NKAPL in curated interaction databases, through Pathway Commons

NKAPL interacts with ARL6IP4 (BioGRID) [PMID 32296183]; BRCA1 (BioGRID) [PMID 22990118]; BUB1 (BioGRID) [PMID 36736316]; CIT (BioGRID) [PMID 31586073]; CLK3 (IntAct/BioGRID) [PMID 32296183]; CSNK2A2 (BioGRID) [PMID 33961781]; CUL2 (IntAct/BioGRID) [PMID 21145461]; DDX41 (IntAct/BioGRID) [PMID 32296183]; LYN (BioGRID) [PMID 23503679]; MAPK1 (IntAct/BioGRID) [PMID 31980649]; NKAP (IntAct/BioGRID) [PMID 28514442, 33961781]; NKAPD1 (IntAct/BioGRID) [PMID 32296183]; PLEKHA4 (BioGRID) [PMID 31091453]; PRC1 (BioGRID) [PMID 31586073]; RICTOR (BioGRID) [PMID 35973513]; RIOK2 (BioGRID) [PMID 36736316]; SREK1IP1 (IntAct/BioGRID) [PMID 32296183]; TNFRSF10D (BioGRID) [PMID 33961781]; ZNF417 (IntAct/BioGRID) [PMID 32296183]; ZNF587 (IntAct/BioGRID) [PMID 32296183].